# maintenance of epithelial cell apical/basal polarity

Organism: Bos taurus
Source: Gene Ontology annotations
Aspect: biological process
Evidence codes: IEA electronic annotation; ISS sequence or structural similarity

The maintenance of the apicobasal polarity of an epithelial cell.

Genes annotated directly (3):
- CRB2 (crumbs cell polarity complex component 2): involved in, ISS (occurs in germinal neuroepithelium); IEA
- NHERF1 (NHERF family PDZ scaffold protein 1): involved in, IEA
- WDR1 (WD repeat domain 1): involved in, IEA

Identifier: GO:0045199
Parent terms: is a maintenance of apical/basal cell polarity; is a establishment or maintenance of epithelial cell apical/basal polarity
